Set: POLR2A GM19193 hg19
Species: Homo sapiens
Database: Enrichr library ENCODE TF ChIP-seq 2015
Set type: target genes near binding peaks of a transcription factor in ChIP experiments
Resource: http://genome.ucsc.edu/ENCODE/downloads.html

Genes (2000):
AAK1 AAMP ABAT ABCB10 ABCB7 ABCB8 ABCF2 ABCF3 ABHD13 ABHD14A ABHD14A-ACY1 ABHD17A ABHD17B ABRAXAS1 ABT1 ABTB2 ACAD10 ACAD11 ACBD3 ACOT7 ACOX3 ACP2 ACP5 ACRBP ACSF3
ACTN1 ACTN4 ACTR10 ADA ADAM15 ADCK5 ADD1 ADH5 ADHFE1 ADIPOR2 ADPGK ADSL AFF4 AGBL5 AGK AGPAT1 AIDA AIFM1 AIG1 AIP AKAP11 AKAP13 AKAP17A AKAP8L AKR1A1
ALAD ALAS1 ALDOA ALG11 ALG12 ALG14 ALKBH1 ALKBH2 ALKBH3 ALKBH4 AMDHD2 AMN1 AMZ2 ANAPC1 ANAPC4 ANKRD10 ANKRD16 ANKRD31 ANKRD34A ANKRD36B ANKRD50 ANKRD54 ANKS1A ANKZF1 ANO5
ANO6 ANO9 ANXA2R AP1AR AP1B1 AP1M1 AP3M1 AP3S1 AP5M1 AP5S1 APBA3 APBB3 APLP2 APOBEC3B APOBEC3C ARAP2 AREL1 ARF3 ARFGAP1 ARFGEF2 ARHGAP12 ARHGAP18 ARHGAP26 ARHGEF18 ARID4B
ARIH2 ARL2BP ARL6IP1 ARMC1 ARMCX2 ARMCX6 ASB2 ASB7 ASB8 ASCC2 ASH2L ASL ASPHD2 ASTE1 ATAD1 ATAD5 ATE1 ATF7IP ATF7IP2 ATG10 ATG14 ATG16L2 ATG2A ATG4A ATG4C
ATG4D ATP1B3 ATP2A3 ATP5F1D ATP5IF1 ATP5MC1 ATP5MF ATP5MF-PTCD1 ATP5MG ATP5PD ATP5PO ATP6AP1 ATP6V0A1 ATP6V0A2 ATP6V1E1 ATP6V1F ATP6V1G1 ATP7A ATR ATRIP ATRN ATXN1L AURKA AVEN AXIN1
AZIN2 BAG1 BAG4 BAMBI BATF BBIP1 BBS1 BBS4 BCAS2 BCAT2 BCKDHB BCKDK BCL2L11 BCL2L2 BCL2L2-PABPN1 BCL7C BDNF-AS BECN1 BEND6 BEX4 BFAR BIVM BLM BLTP2 BLTP3A
BLVRA BMAL2 BMPR2 BMS1 BMS1P4 BNIP3 BOD1L1 BORCS8 BORCS8-MEF2B BPGM BPHL BPTF BRD3 BRF2 BRI3 BRMS1 BROX BTBD10 BTBD6 BTD BTF3 BUD13 C11orf24 C11orf65 C11orf71
C12orf57 C12orf60 C16orf46 C16orf95 C17orf58 C19orf12 C1D C1GALT1 C1GALT1C1 C1orf220 C1QBP C22orf23 C2orf68 C3orf62 C5orf15 C7orf25 C8orf82 C9orf78 CABIN1 CACNB1 CACNB4 CALHM2 CALR CAMKMT CAPZA1
CARMIL2 CASC3 CATSPERE CBFA2T2 CBLL1 CBR1 CC2D1A CCDC102A CCDC121 CCDC136 CCDC138 CCDC15 CCDC157 CCDC159 CCDC174 CCDC28A CCDC34 CCDC43 CCDC57 CCDC62 CCDC77 CCDC82 CCDC9 CCL22 CCNQ
CCT3 CCT4 CCT6A3P CCZ1B CD47 CD80 CD99L2 CDADC1 CDC25A CDC26 CDC40 CDC42BPB CDC45 CDC50A CDCA5 CDIN1 CDIP1 CDK11A CDK5RAP1 CDKN1A CDKN2AIP CDV3 CEACAM21 CEBPA CEBPG
CEMIP2 CENPC CENPF CENPK CENPL CENPO CENPQ CEP104 CEP170 CEP192 CEP20 CEP41 CEP55 CEP68 CEP72 CERS5 CFAP20 CFAP20DC CFAP263 CFAP36 CFAP410 CFAP61 CGRRF1 CHAC2 CHAF1A
CHCHD1 CHCHD2 CHCHD4 CHCHD5 CHD2 CHD4 CHD8 CHERP CHKA CHLSN CHMP2B CHST12 CIAO1 CILK1 CIRSR CISD2 CKAP2L CLASP2 CLCN5 CLUH CLYBL CMPK2 CNDP2 CNEP1R1 CNKSR2
CNNM4 CNOT1 CNOT11 CNOT6L CNPY4 CNR2 CNTROB COA4 COA5 COA6 COG8 COMMD1 COMMD2 COMMD4 COMMD6 COPB1 COPB2 COPE COPS4 COPS6 COQ10B COQ5 COQ9 COX16 COX7A2
COX7A2L COX8A COXFA4 CPD CPEB4 CPLANE1 CPSF1 CPSF4 CPTP CRBN CREBL2 CRIP3 CRTC1 CRYBB2P1 CRYL1 CSTB CSTF3 CTDSP1 CTDSPL2 CTNNB1 CTNNBL1 CTNS CTR9 CTSA CTSO
CTU1 CTU2 CUL9 CUTA CWC15 CWC22 CWC25 CXCR3 CYB561D1 CYB561D2 CYB5A CYB5R5 CYLD CYP2U1 CYP4V2 CYP7B1 CYTH4 DAZAP1 DBT DCAF15 DCK DCP2 DCTD DCTN3 DCTN5
DCUN1D2 DCUN1D4 DDX10 DDX12P DDX17 DDX31 DDX39A DDX46 DDX47 DDX54 DDX59 DEDD DEGS1 DENND1C DENR DESI1 DESI2 DGAT1 DGCR6L DGCR8 DHCR24 DHDDS DHODH DHRS1 DHRS11
DHX37 DHX57 DHX8 DICER1-AS1 DIDO1 DIMT1 DIS3L2 DISP1 DLL4 DMC1 DNAJB1 DNAJC10 DNAJC16 DNAJC28 DNAJC30 DNAJC9-AS1 DNAL1 DNLZ DNMBP DOLK DOLPP1 DPH7 DPP7 DPY19L4 DPY30
DRAM1 DRAM2 DRG1 DRG2 DROSHA DSCC1 DTWD2 DTX3L DUS1L DUS4L DUSP10 DVL2 DYNC2I1 DYRK3 DZANK1 E2F7 E4F1 EBLN3P EBP ECE1 EDC3 EDC4 EDEM1 EDN1 EDRF1
EEF1AKMT2 EFCAB11 EFCAB14 EFHC1 EFNA4 EFNB1 EFR3B EID3 EIF1AX EIF2AK4 EIF2B5 EIF3G EIF3J EIF3L EIF4A3 EIF4H ELAPOR2 ELMO2 ELOC ELP4 EMC7 EME2 EMSY ENDOD1 ENGASE
ENPP4 ENTREP3 EOGT EOLA1 EPC2 EPG5 ERBB2 ERCC1 ERGIC3 ERI3 ERICH6 ERLEC1 ERMAP ERP44 ERRFI1 ESCO2 ESPL1 ESYT1 ETF1 ETHE1 EXO1 EXO5 EXOC5 EXOC7 EXOSC1
EXOSC3 EXOSC4 EXTL3 EYA3 FA2H FAHD2A FAM111B FAM120B FAM135A FAM149A FAM149B1 FAM171B FAM219A FAM221A FAM227B FAM229B FAM50B FAM53B FAM86C2P FAN1 FARP2 FARSB FASTKD4 FASTKD5 FBF1
FBL FBXL20 FBXO11 FBXO24 FBXO3 FBXO31 FBXO38 FBXO39 FBXO45 FBXW2 FBXW9 FCF1 FCHSD1 FCSK FES FGF14-IT1 FGF9 FGFR1OP2 FKBP15 FKTN FLAD1 FLJ40852 FLYWCH1 FMR1 FOSB
FOXG1 FOXK1 FOXN2 FPGT FPGT-TNNI3K FRAT1 FRMD8 FRS3 FSCN1 FSIP1 FTCDNL1 FTH1 FZD3 G6PC3 GAA GABPB1-IT1 GAK GALNT11 GAN GAS2L3 GATB GATC GATD1 GBF1 GCAT
GCC2 GCSH GDF15 GEN1 GET4 GGA2 GGACT GGCT GGH GGT7 GHRL GIN1 GINS2 GK GLE1 GLI4 GLIPR1L2 GLIPR2 GLMN GLOD4 GLYCTK GNA13 GNAS-AS1 GNB2 GNL3
GNRHR2 GNS GOLGA2 GOLGA5 GOLGB1 GOLIM4 GON4L GOSR2 GPALPP1 GPAM GPAT4 GPC4 GPN3 GPRASP3 GPRIN1 GPS1 GPSM2 GPX1 GRAMD1A GRPEL1 GRPEL2 GSAP GSTCD GSTM1 GSTM4
GSTO2 GTF2A2 GTF2F2 GTF2H2C GTF2H2C_2 GTF3C5 GUF1 GUSB GUSBP1 GXYLT1 H1-1 H2AC20 H2AC25 H2AC7 H2BC11 H2BC14 H2BC8 H3-3A H3C11 H3C4 H3P6 HABP4 HACD1 HACD3 HARS1
HARS2 HAUS2 HAX1 HBS1L HCFC2 HCG25 HCST HDAC1 HEATR5A HEATR5B HECTD4 HEG1 HELB HELLS HELZ HELZ2 HIF1AN HIGD2B HILPDA HINT2 HLA-DRB5 HLA-L HMGB2 HMGCR HMGN2
HMGN4 HMGN5 HNRNPA1 HNRNPA1L2 HNRNPA2B1 HNRNPH3 HNRNPLL HPF1 HS2ST1 HSBP1 HSD17B10 HSD17B11 HSD17B7 HSDL2 HSP90AB1 HSPA2 HTATSF1 ICAM1 ICAM3 ICE2 IDH3A IDUA IFFO1 IFI27L2 IFI44
IFI6 IFNAR1 IFT122 IFT56 IFT88 IKBIP IKBKB IL12A IL12RB1 IL4I1 IL7 ILRUN INAVA ING4 INIP INPP5E INTS1 INTS13 INTS5 IPO13 IQCB1 IRAG2 IRAK1 IRF8 IRF9
ISOC2 ITGAL ITGB1 ITGB3BP ITM2C ITPR3 ITSN2 JADE2 JPX JRK KAT2A KAT7 KBTBD7 KCTD13 KCTD19 KCTD21 KCTD5 KDM4A KDM5B KHDRBS1 KIAA0586 KIAA0825 KIAA1143 KIAA1586 KIAA1958
KIF14 KIF15 KIF16B KIF20B KIF22 KIF2C KLC4 KLF10 KLF16 KLHL24 KLHL26 KLHL32 KLHL42 KLHL6 KNTC1 KPNB1 KPTN KRABD4 KYAT1 LARS1 LARS2 LAS1L LCA5 LCORL LDAF1
LENG1 LEO1 LEPROT LETMD1 LIAS LIG4 LIMK2 LIMS1 LIN54 LINC00115 LINC00336 LINC00526 LLPH LMAN2L LMLN LMNB2 LOC100129961 LOC100130298 LOC100133991 LOC100286844 LOC100287015 LOC100288842 LOC100288846 LOC100505681 LOC100505687
LOC100506844 LOC100506866 LOC100507331 LOC100507501 LOC100507589 LOC145216 LOC148189 LOC150381 LOC150776 LOC155060 LOC158572 LOC202781 LOC220729 LOC253039 LOC255512 LOC257358 LOC283481 LOC283922 LOC284023 LOC284385 LOC284408 LOC285074 LOC339803 LOC340544 LOC391322
LOC400236 LOC400604 LOC400958 LOC440288 LOC440944 LOC645431 LOC645513 LOC728558 LOC728730 LOC728739 LOC728752 LOC729852 LPCAT3 LPCAT4 LRBA LRIG2 LRP12 LRPPRC LRRC27 LRRC40 LRRC57 LRRC8A LRRIQ3 LRWD1 LSM14A
LTA4H LTN1 LTV1 LUZP1 LYL1 LYSET LYSMD4 LYST LZTFL1 MAD2L1BP MAEA MAGOHB MAK MALSU1 MAN2B2 MANEA MAP1S MAP2K2 MAP2K7 MAP3K13 MAP3K14 MAP3K7 MAP3K9 MAPK1IP1L MAPK8IP3
MAPKBP1 MARCHF2 MARCHF6 MARF1 MAU2 MAZ MBD1 MBD5 MCCC2 MCM10 MCM3 MCM3AP-AS1 MCMBP MCOLN1 MCPH1 MCRS1 MDM4 MDN1 MECR MED1 MED11 MED12 MED21 MED23 MED30
MED4 MED8 MEF2D MELK METAP2 METTL14 METTL16 METTL27 METTL2A METTL2B METTL4 METTL9 MGMT MID1IP1 MIEF1 MIER2 MINDY2 MIOS MIR1226 MIR2110 MIR25 MIR2861 MIR3138 MIR3615 MIR3665
MIR3667HG MIR3928 MIR4651 MIR4665 MIR4707 MIR4754 MIR4767 MIS18A MKI67 MKLN1 MKRN2 MLXIP MMAB MMACHC MMS22L MMUT MNT MOAP1 MOB1B MOCS2 MON2 MORC2-AS1 MOSPD1 MPDU1 MPHOSPH6
MPI MPLKIP MPP1 MPST MRE11 MRFAP1L1 MRGBP MRM3 MRNIP MRPL10 MRPL15 MRPL24 MRPL27 MRPL35 MRPL37 MRPL38 MRPL39 MRPL45 MRPL45P2 MRPS10 MRPS18A MRPS21 MRPS27 MRPS28 MRPS31
MRPS34 MRPS7 MRTFB MS4A1 MSL1 MSL2 MSRB1 MTERF1 MTERF2 MTF2 MTG2 MTHFD1 MTMR14 MTNAP1 MTO1 MTRF1 MYADM MYL12A MYLK-AS1 MYNN MYO5A MYO9A N4BP2 NAA25 NAA30
NAA35 NAA40 NABP2 NADSYN1 NAMPT NANP NAPA NAPB NARS1 NCAPG NCBP2 NCK1 NCKAP1 NCKAP1L NCKIPSD NCSTN NDC80 NDOR1 NDUFA10 NDUFA12 NDUFA3 NDUFA5 NDUFA7 NDUFAF1 NDUFAF5
NDUFAF6 NDUFB5 NDUFV1 NDUFV3 NEDD4L NEK2 NEK4 NEK9 NELFA NELFCD NEMF NENF NEU3 NFE2L1 NFKBIZ NFS1 NHERF1 NHLRC3 NHLRC4 NICOL1 NIF3L1 NIFK NISCH NLRC3 NLRP1
NMB NME1 NMRK1 NOC3L NOC4L NOCT NOL6 NOL8 NOL9 NOP10 NOP14 NOP2 NOSIP NPC1 NPEPPS NPHP1 NPM3 NSDHL NSMF NSUN6 NT5C3A NUB1 NUCB2 NUDCD1 NUDT16
NUDT16L1 NUDT21 NUDT5 NUDT9 NUF2 NUP107 NUP188 NUP210 NUP214 NUP35 NUP43 NUP58 NUP85 NUP88 NXF1 NXT1 OAS3 OASL OAZ1 OFD1 OGFOD3 OGG1 OLA1 ORAI3 ORC3
ORMDL2 OSBPL7 OSGIN1 OSTM1 OTUD7B OTULIN OXSM P2RY11 P3H1 PACRGL PAICS PAK4 PALB2 PALS1 PANK3 PANK4 PANX1 PARK7 PARP16 PARPBP PATL1 PCBD2 PCBP1 PCED1A PCGF1
PCGF3 PCLAF PCMT1 PCMTD2 PCYOX1 PCYT2 PDAP1 PDCD5 PDHA1 PDK3 PDSS2 PDXDC1 PEA15 PECR PEMT PEX11G PEX12 PEX16 PEX3 PFDN1 PFN2 PGAP3 PGD PGM2 PHF2
PHF6 PHIP PHKG2 PHLPP1 PHRF1 PI4KA PIAS2 PIEZO1 PIGM PIGX PIH1D1 PIK3R5 PIK3R6 PILRB PIP4K2C PISD PITHD1 PITPNA PITPNB PKIG PKN1 PLAA PLAGL2 PLBD2 PLD2
PLEKHA2 PLEKHA8P1 PLEKHM1P1 PLEKHM2 PLIN3 PLOD1 PLPBP PLRG1 PLXNA3 PMM1 PMS2 PMS2P3 PMVK POC1A POGLUT2 POLA2 POLB POLDIP2 POLM POLQ POLR1C POLR1E POLR1H POLR2C POLR2F
POLR2I POLR2J3 POLR2L POLR3A POLR3D POM121 POM121C POMK POP1 POP5 PPCS PPFIA1 PPFIBP1 PPIB PPIL4 PPP1CA PPP1CC PPP1R12C PPP1R3D PPP2CA PPP2R3B PPP2R3C PPP2R5A PPP2R5E PPP3CC
PPP4R2 PPP4R3A PPP6R2 PQBP1 PRAF2 PRDM10 PRDX6 PRELID3A PREPL PREX1 PRIM2 PRKACB PRKCI PRMT5 PRMT7 PRORSD1P PRPF18 PRPF19 PRPSAP2 PRR13 PRRG4 PSAP PSKH1 PSMA6 PSMB7
PSMD10 PSMD12 PSMD2 PSMD4 PSMD9 PSME3 PSME3IP1 PSMG1 PTDSS2 PTGIR PTPN18 PUF60 PUM3 PURPL PWP2 PYCR2 PYGB QARS QRSL1 QTRT1 R3HDM4 RAB11B RAB18 RAB20 RAB27A
RAB28 RAB2B RAB33B RAB5A RAB5C RAB8A RABEP1 RABEPK RABGAP1 RABGGTB RABL3 RABL6 RACGAP1 RAD18 RAD21-AS1 RAD51C RAD9A RALA RALBP1 RALGAPB RALGDS RALY RAMAC RANBP1 RANBP10
RANBP2 RANBP3 RANBP6 RANGAP1 RARS2 RASSF1 RBBP9 RBIS RBM23 RBM27 RBM28 RBM34 RBM38 RBM4 RBMX2 RBSN RDM1 RECQL RECQL4 RETREG3 RFK RFT1 RGP1 RGS14 RGS2
RHBDD2 RHEBL1 RHOG RHOT2 RIGI RINL RINT1 RIPK2 RIT1 RMI2 RMND5B RNASEH2A RNASET2 RND1 RND3 RNF115 RNF121 RNF123 RNF139 RNF166 RNF185 RNF25 RNGTT RNMT RNPC3
RNPEPL1 RNU4ATAC ROGDI RPAP1 RPAP2 RPAP3 RPF2 RPIA RPL22 RPL3 RPL35A RPL39 RPL39L RPP40 RPS15 RPS15A RPS16 RPS23 RPS6KA4 RPS6KB1 RPS6KB2 RRAGC RRM2B RRN3 RRP1
RRP7A RRP7BP RSAD1 RSL1D1 RSU1 RTF1 RTF2 RTL8A RTL8C RUFY4 RUSC1-AS1 RUVBL1 RWDD3 RWDD4 S100A13 S100A2 S1PR2 SAMD10 SAMM50 SAP18 SAP30 SAP30BP SAP30L-AS1 SAPCD2 SAR1B
SARM1 SART1 SASS6 SAT2 SAXO6 SBF1 SBNO2 SC5D SCAF1 SCAMP1 SCAND2P SCAND3 SCAP SCLY SCRN3 SDF2 SDHAP3 SDR42E1 SEC11C SEC22A SEC23A SEC24C SEC31A SEC61G SEH1L
SELENOO SELENOT SELENOW SEMA4F SEPTIN11 SEPTIN7P9 SERPINE1 SERTAD2 SESN2 SETD2 SETDB2 SF3B1 SGO2 SGPP2 SGTA SH2B1 SH3BGR SHKBP1 SHMT1 SIAH1 SIDT2 SIGMAR1 SIN3B SIRT1 SKA1
SKA3 SKIC3 SKIC8 SLAIN2 SLAMF7 SLC10A3 SLC12A4 SLC12A7 SLC12A9 SLC16A5 SLC20A1 SLC25A11 SLC25A16 SLC25A23 SLC25A44 SLC25A46 SLC25A53 SLC25A6 SLC26A2 SLC26A6 SLC29A1 SLC30A1 SLC30A4 SLC30A6 SLC35B2
SLC35D2 SLC35E1 SLC35E2B SLC37A3 SLC38A6 SLC38A9 SLC39A1 SLC46A3 SLC49A4 SLC50A1 SLC52A2 SLC5A6 SLC71A2 SLC7A6OS SLC7A7 SLC8B1 SLC9B1 SLFN13 SLIRP SLTM SLU7 SLX9 SMAD5 SMARCD1 SMC5
SMCHD1 SMDT1 SMG8 SMIM26 SMIM8 SMNDC1 SMPD1 SMU1 SMUG1 SMURF2 SMYD2 SNAI1 SNAPC1 SNAPC2 SNHG32 SNIP1 SNORA71A SNORD25 SNORD75 SNRNP27 SNRNP40 SNRPC SNX10 SNX11 SNX29
SOD2 SOX12 SP110 SP140L SP2 SPATA2 SPATC1 SPCS1 SPHK2 SPIDR SPIN2B SPINT2 SPMIP4 SPOUT1 SPPL2A SPRTN SPRYD3 SPRYD4 SPRYD7 SPTLC1 SPTLC2 SPTY2D1 SQOR SRFBP1 SRM
SRP14 SRP19 SRP68 SRP9 SRPRA SRSF10 SRSF11 SRXN1 SS18 SSU72 SSX2IP ST7-OT4 STAG3L2 STAG3L4 STAM STAT2 STEEP1 STIMATE STIMATE-MUSTN1 STK11IP STK24 STK38 STMP1 STOM STOML1
STOML2 STRADB STRAP STX12 STX4 STX5 SUCLA2 SUDS3 SUMF2 SUMO1 SUMO3 SUN1 SUOX SUPT3H SUPT5H SUSD1 SUV39H2 SUZ12 SYAP1 TAB3 TAF11 TAF13 TAF15 TAF1A TAF9B
TALDO1 TANC1 TANGO2 TASP1 TAX1BP3 TBC1D10C TBC1D13 TBC1D19 TBC1D32 TBCCD1 TBCE TBL1XR1 TBP TBX21 TBXAS1 TCAIM TCEA1 TCOF1 TDG TDP2 TEFM TERF1 TERF2 TEX2 TEX30
TEX9 TFAM TFIP11 TGFBR1 THADA THOC5 THOC6 THOP1 THSD1P1 THYN1 TIAL1 TICAM1 TICRR TIGAR TIMM17A TIMM22 TIMM29 TIMM44 TIMMDC1 TIRAP TJAP1 TK1 TLE4 TM7SF3 TMA7
TMCO4 TMED10 TMED2 TMEM106A TMEM106B TMEM115 TMEM120A TMEM126A TMEM131 TMEM138 TMEM143 TMEM147 TMEM14A TMEM14B TMEM150A TMEM154 TMEM161A TMEM167B TMEM169 TMEM177 TMEM185A TMEM203 TMEM208 TMEM219 TMEM25
TMEM50B TMEM53 TMEM65 TMEM91 TMEM94 TMEM9B TMPO TMTC3 TMUB2 TNFAIP8 TNFRSF12A TNFRSF1B TNRC6B TOMM22 TOP2A TOP3B TOR1A TOR1AIP2 TOR1B TOR4A TP53TG1 TP73 TPR TPST2 TRAF3IP2-AS1
TRAK2 TRAM2 TRAPPC11 TRAPPC13 TRAPPC2L TRAPPC3 TRAPPC4 TRAPPC8 TRIAP1 TRIM11 TRIM44 TRIM62 TRIM68 TRIP4 TRIT1 TRMT10C TRMT5 TRMT6 TRPC4AP TSC2 TSC22D4 TSEN2 TSLIG2 TSPAN17 TSPYL5
TSR2 TTC1 TTC13 TTC14 TTC38 TTF1 TUBA1C TUBB2A TUBB4B TUBGCP3 TUBGCP4 TUFM TUT4 TVP23B TWF1 TWF2 TWSG1 TXNL1 TYW1 TYW1B U2SURP UBA52 UBA6 UBA7 UBAP2L
UBE2F UBE2F-SCLY UBE2T UBE3D UBE4A UBL4A UBL5 UBOX5 UBXN1 UCK1 UCKL1 UEVLD UFSP2 UGDH ULK1 ULK3 UMODL1 UNC119 UNC13B UNC45A UNC50 UPF1 UPF3B UQCC6 UQCRQ
URB1-DT URM1 USP10 USP15 USP16 USP18 USP32 USP39 USP51 USPL1 UTP14A UTP23 UVRAG VAMP1 VASN VCL VCPKMT VIRMA VPS11 VPS13C VPS13D VPS16 VPS26C VPS33A VPS37C
VPS4B VPS50 VPS53 VSIR VTA1 VTI1A VWA8 WARS2 WAS WASHC2A WASHC2C WBP11 WBP2NL WDCP WDFY2 WDPCP WDR18 WDR19 WDR20 WDR31 WDR33 WDR35 WDR44 WDR54 WDR5B
WDR7 WDR70 WDR73 WDR76 WDR77 WDSUB1 WIPI2 WWP1 XIST XKR8 XRCC3 XTBD1 YAE1 YARS1 YBEY YBX1 YIF1A YIPF1 YIPF2 YIPF3 YKT6 YTHDF3 YWHAB YWHAG ZBED11
ZBED5 ZBED8L ZBTB26 ZBTB3 ZBTB4 ZBTB6 ZC3H15 ZCCHC24 ZCCHC4 ZDHHC13 ZDHHC18 ZDHHC24 ZDHHC3 ZDHHC6 ZDHHC7 ZFAND3 ZFAT ZFP3 ZFP82 ZFYVE1 ZFYVE16 ZKSCAN7 ZMAT3 ZMYM1 ZNF101
ZNF132 ZNF133 ZNF136 ZNF155 ZNF174 ZNF18 ZNF180 ZNF211 ZNF22-AS1 ZNF222 ZNF225 ZNF226 ZNF227 ZNF25 ZNF251 ZNF271P ZNF284 ZNF286B ZNF304 ZNF318 ZNF322 ZNF346 ZNF35 ZNF382 ZNF408
ZNF416 ZNF426 ZNF431 ZNF433 ZNF440 ZNF442 ZNF443 ZNF445 ZNF45 ZNF451 ZNF460 ZNF461 ZNF468 ZNF484 ZNF493 ZNF501 ZNF503 ZNF510 ZNF512 ZNF516 ZNF519 ZNF529 ZNF546 ZNF559-ZNF177 ZNF562
ZNF564 ZNF568 ZNF573 ZNF576 ZNF577 ZNF582 ZNF594 ZNF614 ZNF687 ZNF696 ZNF709 ZNF747 ZNF76 ZNF764 ZNF770 ZNF773 ZNF780B ZNF783 ZNF784 ZNF789 ZNF791 ZNF799 ZNF8 ZNF804A ZNF808
ZNF815P ZNF821 ZNF829 ZNF837 ZNF843 ZNF845 ZNF846 ZNF850 ZNG1C ZNG1E ZNHIT6 ZRANB2 ZRANB3 ZRSR2 ZSCAN12 ZSCAN16 ZSCAN20 ZSCAN21 ZSCAN23 ZSCAN30 ZSCAN9 ZSWIM1 ZSWIM3 ZWILCH ZYX
